# ZNF395 (zinc finger protein 395) (part 2 of 4)

Organism: Homo sapiens
Source: GTRD 20.06
Method: at least one ChIP-seq meta-cluster of the factor in the promoter, -1000 to +100 bp from the transcription start site

Bound genes, continued:
TTYH3, TECPR1, SLC39A11, COQ7, TMEM140, SLC29A1, ZNF768, GFOD1, FUOM, SLC48A1, ENSG00000283563, L3MBTL2, IDE, MRPL28, GSDMD, BET1, CABIN1, CLEC4OP, NUDCD3, NCBP3, ZNF326, SHLD2P1, HSBP1, RPL32P3, ATF1,
RALGPS1, FKBP7, GCLC, HPS5, PSMB10, TSEN54, GMDS-DT, MTERF1, KLF1, PACSIN2, S100PBP, FADS1, NPL, COG1, MIR3154, PCOLCE, CYP1B1-AS1, ENSG00000223797, NXN, COMMD10, COMMD2, SMO, RNVU1-19, LSM8, SLC5A6,
BLTP1, LUC7L2, MINPP1, CPNE2, ENSG00000279498, LINC02722, TMUB2, C9orf40, VIRMA, PMS2CL, TTC32, ADPRS, EME1, PHF6, ZFPM1-AS1, ZNF70, ZMIZ2, ATP6V1B2, CHM, FAM76A, LUZP1, RNF149, ENSG00000203761, ATG2A, LIG3,
TECPR2, ENSG00000255439, TSLIG1, FAM225B, CTNS, RNA5SP283, NKPD1, ZNF280A, DCUN1D2, DNAJC2, LINC00665, TJAP1, MTR, ENSG00000263963, KLHL28, IL34, WEE1, PYCR2, KCTD13, ENSG00000255679, MAJIN, CD101-AS1, CRYBB2P1, ZNF555, RPAP1,
MRM3, ZNF526, MRPS25, MIR7974, ENSG00000272524, ENSG00000273025, DYM, ABCC3, U2AF1L4, TMSB10, PTPRU, DOCK6, GALNT11, RHEBL1, SAMD4A, RUNDC3A, AC103591.3, ATG9A, RNA5SP96, SPRR3, SNHG32, GAK, RRP36, TNFAIP1, ANP32E,
AC084871.1, CLPB, MCM10, AL499627.1, ENSG00000238279, BOD1L1, ROPN1L, SLC5A10, ZNF217, AC244034.2, TK2, LDAH, ZNF624, BIN3, RN7SKP175, EEF2KMT, DPH7, RARS1, AC064807.3, ENSG00000213344, PREX1, SGK2, FYTTD1, MIR3659HG, NDUFV2-AS1,
C6orf120, FHL3, ATP5F1A, ZNF507, CCDC15, COA5, HSP90B1, C9orf78, LRRC40, FAM86FP, NOCT, ENSG00000230530, GGA2, DUT, ACP6, SYNRG, ENSG00000271443, CERT1, LDHA, KLHL21, CPLX2, ZNF644, POLR2E, ACBD4, PTHLH,
ENSG00000258728, NDUFA9, RBM22, AC110285.5, TRG-AS1, ULK1, CARD19, ENSG00000262691, CD19, MT-CYB, SLC22A23, RPP14, ICE2, WASHC2A, NDUFB9, LOC124901355, NDUFB10, BBS12, ELOVL1, TDP2, B4GALT7, ZBTB17, MRPL33, LINC01756, MRPS7,
KIF3B, CCNB1IP1, RAMACL, REXO2, FBXO36, GCC1, AL645941.1, ENSG00000196741, EPS8L2, LPIN3, TNFRSF19, AC073283.2, ENSG00000274430, ARF4, DNAJB4, KIF22, SEMA4F, RAB26, ZNF260, ARMC7, SLC12A5, DSTYK, CD70, PPP1CC, TSR2,
WDR24, ELOC, AC134043.2, ATF7IP2, USP15, RNF135, AAMP, MTMR3, SIRT6, PIERCE1, GRK3-AS1, LOC101929609, COPS8-DT, RASSF7, PTK2, PSMD7-DT, APLF, KRTAP5-AS1, KCNIP2, TEPSIN, AP000936.1, RNH1, NBR1, RAB5IF, NGRN,
AC007014.2, CFL1, FXN, ENSG00000258038, AC067817.1, DEUP1, LOC105369908, ZC3H4, AIG1, SH3RF2, COX17, TUBGCP2, DNMBP, UNKL-AS1, YARS1, MDM2, IFI35, COX20, HNRNPA3, ZNF417, SSNA1, HAT1, H3C9P, PISD, ASCC1,
ADO, TMEM101, VLDLR-AS1, DLC1, CHCHD4, SLC67A2, HCP5, MED28-DT, KBTBD4, LRRC8A, RAE1, OSTF1, CFAP95, SYDE2, SMC5, ENSG00000234142, PLEKHG2, ENSG00000224311, SPACA9, ACTMAP, CHRAC1, BAP1, MIR3678, TMEM106B, HDAC5,
NDRG1, C1QTNF1, CLPX, AATBC, SNAPIN, GVQW3, TMTC4, OAZ2, AL354892.1, ZWILCH, SLC9A3-OT1, ENSG00000250600, ARID5A, DMAC2, PRH1, HK2-DT, TUBB8, WDR48, PSMD14-DT, ADGRF3, ZNF93, SIDT2, RHAG, NIPBL, ACOX1,
BRCC3, STIM1, RPF2, STX18, SLC2A3, NBEAL2, CUEDC2, SLIRP, CA12, H1-10, MBNL1-AS1, MEGF11, CALHM5, FCHO1, ABLIM2, DNALI1, DDX10, AC005154.4, DALRD3, ERCC2, ENSG00000260093, SFXN1, PTPRS, MT-TA, RSPH3,
ENSG00000159216, RANBP10, ROMO1, CARD8-AS1, LOC124900530, ACSF2, NRIP1, LOC100130357, SRCIN1, ENSG00000267228, LIPT2-AS1, P3H3, CHCHD2, TRPC7, CYBRD1, TSPAN14, B4GALT2, ZBTB11-AS1, PTK7, PICART1, ENSG00000260281, IFT56, SAP30-DT, GON4L, KRT8,
ZC3H10, CHTOP, CTBP2, PTPMT1, ENSG00000255977, KCTD19, NDRG4, TRAF4, CFAP96, MCM8, LOC105371062, WRN, AC093249.2, MCRIP2, AQR, NAE1, MIR7153, UQCC5, PRAME-AS, NABP2, CCL26, NIFK, AC073508.3, DTD1, LRP12,
LINC01257, RAD21, UNC50, POMP, HMGN3, SAP130, LINC02882, PTBP1, UMPS, CRTC3, RMDN2, MMP11, EXPH5, ZSCAN30, ST3GAL2, POFUT3, NTPCR, FAM222B, BORA, GPATCH4, PSENEN, TMEM267, POLR2M, IGLV11-55, XPO7,
U47924.2, METTL18, LOC124900414, AC012307.1, ZNF587B, EVI5L, TDG, MAP7, AC007029.1, SUCLG1, ABHD2, PMP22, RPRD1A, AGPAT4, TUBG1, SMIM14, MICAL3, CBARP, LYRM7, ACTL6B, SIPA1L3, AMER3, KLHDC10, HACD3, FYCO1,
SYT5, ENSG00000280347, RELN, FKBPL, SIX4, ETFBKMT, CYSRT1, RNPEP, DNAJB2, ZNF26, CMIP, IFT20, MX1, ETF1, RN7SL672P, COQ7-DT, EHHADH, ELK3, AKIRIN2, C11orf98, MAPK14, ZFP37, AL049780.2, ENSG00000167774, GTF3C2-AS2,
CHPF, ENSG00000232909, CLN8, LOC124904686, CHP1, UFSP1, SERINC3, SENP1, FDXR, ENSG00000198948, LCDR, MCEE, BCORL1, ZNF420, TRGV7, MTFR1, ERAP2, ACSF3, TMEM273, JMJD7, ZNF385A, MROH8, KPNB1, HACL1, PIK3R4,
MIR7-3HG, SIAH1, ENSG00000182912, CNP, SYNJ2BP-COX16, CCDC12, ENSG00000205534, GTF2H2C, DCLRE1C, RPL28, RNASEK-C17orf49, ZNF529, CSKMT, ATP6V0A2, ENSG00000233108, LINC02610, ARID2, ENSG00000273257, FGD5P1, NELFE, PSME4, ENSG00000171570, HM13-AS1, CYGB, HNRNPUL2,
FAM53B, SLC33A2, ZBED4, ZNF800, PDZD7, TMEM186, XPNPEP3, RIN3, STAM, CSRP1, ENSG00000271938, MIR130AHG, KLF4, PIK3C2A, GPATCH3, AMIGO2, FOXO4, ENSG00000229291, MPI, CSNK2B, LMLN, ENSG00000253823, ENSG00000261220, ARMC10, ENSG00000247735,
GABRB3, BCRP3, SH2D2A, PDS5A, RPH3A, LCOR, SLC25A6, SUPT16H, ATF7-NPFF, AL359711.2, SIK3, RNVU1-3, ENSG00000141858, HRAS, ENSG00000273674, CEP76, NUB1, XRRA1, ENSG00000115239, CEP290, PCBP1-AS1, SEL1L3, PTPN23, CSDE1, TBP,
ASXL1, TMEM135, RNF123, ZNF185, AL672277.1, GTPBP1, C4orf46, FGD6, CDH1, DEPDC4, MRPL43, HSPB1, EOLA1, NUP188, WDR89, ENSG00000232504, AAK1, ERVK3-1, MTG2, CORO7, RN7SL382P, PSKH1, ARL14EP, ENSG00000275294, ZFR2,
SCRN2, RFFL, ZNF394, ZNF227, ANKRD52, ARHGAP25, CEP95, SAMD4B, APAF1, SPINT2, QTMAN, AC080013.5, ENSG00000227492, TSSC2, SLC22A31, SLC35F2, WSB1, UBXN2A, SRM, RNF114, HCG20, AC136475.7, UPP1, MAGEB1, HECW2-AS1,
POLR2L, SP100, TSGA10, MDM4, SS18L2, AP001619.1, TRAPPC8, NDUFB2, ZC3H7A, UQCRB-AS1, LINC00520, NME1-NME2, TTF1, TAPBPL, IFNGR1, GTF2IP4, ENSG00000247199, GPSM3, MED13L, ZNF236-DT, SEPTIN9, MRPL37, SLC1A3-AS1, SNHG19, ENSG00000235494,
MIR4716, MAN1A2, MYL11, ZNF559, ENSG00000279227, AP003031.1, ENSG00000270673, NOP58, PMPCA, NCOA1, INTS6-AS1, TMED7, PTTG1IP, DOLPP1, SLC7A5P1, PPFIA3, ZNF425, KHNYN, MIR942, TBC1D2B, ELOF1, TAOK1, JMJD7-PLA2G4B, CD82, SLC25A36,
AURKA, LINC01547, FBXO30, KDM4D, PPP1R16A, KBTBD6, ZNF595, LRBA, LINC01275, ALB, ENSG00000278962, GCDH, HMGB2, E2F8, BBOF1, GPAT3, SLC27A2, RRP1B, DNPEP-AS1, THAP8, KAZALD1-DT, UBE2V1P4, ADAM11, ZNF627, UQCC6,
GAB1, LINC01128, ZNF444, GOLGA7, IFRD1, PCSK1, ENSG00000247324, KGD4, PRUNE1, RAD23B, MYCL, PRSS16, BEND3, SNX18, PTDSS1, KAT6A, ENSG00000246889, ACADVL, SLC25A3, SIRT2, NDUFB6, SLC4A7, VPS51, MTERF2, GLRX,
NOPCHAP1, GNPNAT1, ZFYVE19, ENSG00000105793, NDST2, PPIE, ENSG00000248290, ENSG00000226964, RFT1, ADAT2, ETFDH, ARID4A, HID1, ARMC5, AC133919.2, ENSG00000237436, MRPL32, CHMP6, MNS1, LTF, ZNF429, STAU1, FMR1-AS1, CLDN14-AS1, C14orf93,
TMEM14B, CCDC91, AOPEP, ENSG00000230555, TTC7A, IFT25, RTF1, CDYL, AP1B1, RNY1P11, AC003101.2, ENSG00000196605, CDK4, AC112219.2, GATC, ENSG00000276058, ERFE, ZBTB34, FGGY, LRRC17, ENSG00000261202, FCF1, MTND5P11, FLAD1, PPP1R12B,
ENSG00000230731, SNRNP70, AL135905.1, MTHFSD, GINS2, CFDP1, AL358473.1, SLC39A3, MKNK1, LAS1L, RNVU1-2, ENSG00000280167, TRAF7, ADAP1, ENSG00000236208, ABI1, MTX2, AC006974.2, ZSWIM9, PKN3, ENSG00000260729, ZNF251, SH3YL1, MRPL38, CYBA,
KCTD20, RPL21, AGK-DT, ENSG00000233483, LINC02093, ZNF517, NOS3, ARCN1, KMT2A, VKORC1, RPS14, AC087439.2, RN7SL521P, TCF7L2, FAR2-AS1, UBE4A, METTL5, SETD9, NUP155, Z99572.1, KIF18B, ZNF614, NUTM2A-AS1, TAB3, LINC02593,
PCNX4, ENSG00000226048, ZNF76, TMT1B, PUS1, SFN, PPIC, ENSG00000228432, NUMBL, ASF1B, TBX15, MPHOSPH10, LRRC46, ZCCHC2, ACRBP, SMG1P3, MYL9, PRSS27, CEBPB-AS1, EXOC3L1, AP001267.4, GLYR1, PAXBP1-AS1, SNPH, CEP135,
ZNF268, TEX2, RNF103-CHMP3, MKRN3, PHGDH, ANKRD40, ZNF230-DT, GABBR1, SIRAL1, ARHGEF2-AS2, SLC35A5, AC009139.1, BMP1, TSLIG3C, PCBP4, AC073842.2, LCMT2, TIMP1, AC004895.1, COIL, AC139493.2, SLC12A2-DT, IDH3B, TMEM150A, COL16A1,
GPN3, ENSG00000226912, NSUN2, CPEB2-DT, TRIP6, USE1, NOSIP, SLC40A1, ETV5, NDFIP2-AS1, BMS1P4, CBX4, TAF6, CIPC, IGDCC4, TMEM238, PDZD8, TMEM54, POLDIP2, ADPRM, ELMO1, UNC93B1, RELT, EPAS1, ZNF490,
ENSG00000262001, BAMBI, COX5B, DOT1L, KLHL27, PCNX3, CFAP251, ZFP36, DYNC2LI1, ATP6V0D1, MIR4736, ENSG00000224157, ENSG00000249345, DPH5-DT, PPAN, ZNF561-AS1, AC005785.1, MTCL1, SORD2P, LINC02709, SRCAP-AS1, ENSG00000223635, HJURP, ILK, ENSG00000261514,
USPL1, SAMSN1-AS1, TAF4, SLC35D1, ENSG00000269590, OTUB1, SHLD3, GUCD1, AC016773.1, ENSG00000279119, TSNAXIP1, FARP2, RNY3P11, SCUBE1-AS1, IGLV1-51, ENSG00000255513, AC008443.3, KCP, SYNGR1, SYNGAP1, METTL2B, SBK1, ZNF324, GEMIN6, VAMP8,
MIR4309, CCDC167, MRPL4, TAPBP, PRDM11, GLO1, ZNRF1, MISFA, ENSG00000203441, VPS25, KLC4, C11orf21, PTTG1, ADPGK, HDAC2, KLHL5, CNPPD1, ENSG00000270136, DEF6, AHCYL1, SRF, CPSF7, AL139412.1, ACSL1, ZNF593,
CARHSP1-DT, XRCC6, PIGU, TOR1B, DPY30, B9D1, MRPL34, RBBP5, MIS18A, ARF3, MMP19, PSTK, VPS29, LOC107986277, CHCT1, ENSG00000237940, MTRES1, CRYZL1, ENSG00000267751, IRF6, TDRD7, KIAA1143, EXOC2, COLEC11, AC110285.6,
SH3GLB2, ITGB3, IFI27L1, ZFC3H1, ENSG00000279086, DHRS7B, NDUFS2, ENSG00000280671, ZNF148, ENSG00000173366, PARVB, PDHB, CTSH, HILPDA, ERMP1, MXD4, CYB5R4, PDGFA, LINC00682, NUP93-DT, IPPK, FTSJ1, DDIAS, VOPP1, CBX8,
COQ3, ENSG00000260219, SYNPO2L, SNAPC4, MIR3180-5, BABAM1, HSP90AA1, HMX3, FLJ38576, PPID, TTC4, TSC1, VPS41, HEATR5A, SNRPB2, DAD1, ZBTB6, LINC01348, EEF2K, RBM14-RBM4, MILIP, ENSG00000231170, TPST2, RHBDD3, NEDD8-MDP1,
ATP13A4, NUDT9, ZNF45, SLK, YTHDF2, ENSG00000267059, ENSG00000247699, PASK, GAN, LINC00629, TAFA2, ARL16, AC008764.7, TJP2, HDAC6, PARGP1, ANGEL2, LRP11, B4GAT1, TM9SF1, MAPT, NAA16, SLC39A8, AC015795.1, ENSG00000260000,
FAM234B, RPSAP31, SLC38A2-AS1, CALML4, ENSG00000223478, RBM25, CLCF1, UBE2Q2, IFNAR1, RAB22A, EEA1, LOC124906712, YTHDF3, FKBP4, ZGLP1, ENSA, ENSG00000236021, CYB561D2, TES, VTRNA1-1, TOB1-AS1, RNF40, CCL27, CCDC126, NSD3,
TULP3, NASP, TSTD3, SMNDC1, USP48, METAP1D, ACTR1A, LOC124905013, SNORD1C, UBE2O, ADAM17, FIBP, ENSG00000248861, SCAMP4, MRPS18C, TOR1A, ZNF17, GNL3L, TFIP11-DT, SPCS2, MIR4706, PDCD10, PITX1, GFOD3P, SLC25A20,
ICAM4, DIABLO, SEC24B, NIPA2, FAM239A, SLC14A1, CASP8, PDS5B, EXOC3, ERICH6, SHOX2, WIPF1, BLOC1S5, MSH5-SAPCD1, RPL27, ENSG00000270604, JMY, DHX30, INTS3, ZBTB18, HRH1, COMMD7, LOC105370532, NBPF12, EXOSC8,
TMEM266, AGBL3, SH3GLB1, AC087239.1, ENSG00000267299, DUSP10, TOMM6P1, VAMP2, AC104534.1, KLHL22, FLJ30679, NMNAT1, ENSG00000224032, YWHAH, TSEN15, TXLNA, SNX10, ENSG00000279491, EDEM3, PGBD1, ARFIP1, ENSG00000257808, THEM4, KCNH6, LINC02458,
PRKCI, HLA-F-AS1, SNHG11, GGACT, PUF60, FSIP1, ZNF585B, RPP30, PCGF2, ERCC6L2, AC105206.1, H1-2, NFKBIL1, CISD1, ZBTB39, BCDIN3D-AS1, FOXK2, COMMD9, EXOC6, TRPV2, SACK1A, TOP6BL, RBM5, LOC105379327, FBXL13,
BAIAP2, AL109811.4, ZNF511-PRAP1, MIR5093, VPS37C, IFT122, ENSG00000211678, POLR3GL, ENSG00000260170, VPS16, FGD4, ADGRG3, TAF12, AL360012.1, TRIM67, ENSG00000255968, DDX19B, KIFC3, MRPS17, ZNF277, RSPH14, LIPH, LINC03099, AC012366.1, ISY1,
ENSG00000280440, TRAPPC5, UEVLD, ZMPSTE24, ENSG00000224467, EGLN1, PIK3CG, ENSG00000230910, RBM10, UBR2, LAMTOR5, AC011815.1, DDX46, SNRNP200, CD320, SREBF1, RAB33B-AS1, ENSG00000219532, FO704657.1, IDS, RMDN3, INTS2, SUN1, OSGEP, ENSG00000227406,
RTCB, NNT, AP000781.1, IDH1, KRABD3, DPP8, LOC124900275, LINC01287, DEXI, KATNIP, MCAM, FBXL18, KATNBL1, HOXB3, SOX12, AGK, AC022146.2, PPP1R3D, KIF20A, COX7B, ENSG00000276680, LRRFIP2, CRY1, YIPF3, ENSG00000267334,
ZNF566, PIBF1, PBXIP1, LEMD2, FYB1, FAM86HP, CSF3R, RNA5SP493, ZSCAN16-AS1, MEIS2, MED24, TNRC18, ENSG00000262352, HGH1, LYRM9, CRIP3, MRRF, BRAF, AHDC1, MZT1, ENSG00000270578, SREK1IP1, LRRC20, ENSG00000262810, MRTFA,
NUMA1, SLC30A6, LINC02139, CWC27, CYP2W1, TMEM51-AS2, PLEKHB1, MELTF, ENSG00000248884, AKAP1, ZNF638, AC010333.3, CDK16, CCDC191, CYBC1, SNX12, PLEKHA3, PYGM, SLC12A2, SPACA5, ENSG00000256861, CIAO2A, PLIN3, RCN2, RPS6KA4,
DMBX1, SLC25A42, MTOR, PCDH1, BTD, ZC2HC1C, FBXO3, ARFGAP3, ALKBH3-AS1, ELL2, HIRA, BCL2L2-PABPN1, SULT2B1, CIMIP5, INTS15, GAPVD1, DNAJC19, TM7SF2, PBK, PIGM, ZNF334, ENSG00000223745, SRSF10, EPC1, AC145285.6,
TBXAS1, NXF1, MATCAP1, CCDC162P, EOLA2, SEPTIN7P13, NINJ1, ENSG00000226435, TACC1, SFXN4, CERS6, TRIM27, S100A11, RN7SL1, RXFP4, GALNT10, MAN2B2, AC009570.1, TBC1D5, PLK1, ENSG00000225779, PTAR1, AL450468.2, SNTB2, ANAPC5,
USP42, FPGT, LMO4, VDAC1P13, AC026202.3, TZMP1, HOXB5, SULF2, ENSG00000248925, ZDHHC7, MYO18A, METRNL, ROGDI, RPL7A, ZFYVE21, RNF220, VCF1, NUF2, ENSG00000270316, LIN7C, SCN1A, TBC1D8, DCLRE1A, ZNF175, INO80,
TAL1, BMP2K-DT, SNAP91, PPM1K, MAP2K5-DT, CACYBP, ENSG00000158169, AC005759.1, DDX19A, ATXN1L, NFATC2IP, SGMS1, DYNC2I1, SCAI, ZNF48, MEAF6, CACTIN, PXYLP1, SPCS1, UBE2H, FAM135A, RANBP9, RNVU1-7, AL022157.1, ERV3-1,
PDAP1, ELOVL7, VTA1, ENSG00000274874, ENSG00000139323, FBXL6, LSM11, MCM7, NDUFB3, ENSG00000272525, CEBPG, ENSG00000234426, METTL26, SEC22B, ZNF8-ERVK3-1, LTBP3, PITHD1, TMEM161B, ANXA5, KRTAP2-4, OTUD4, ZNF7, SLC18A2-AS1, DBF4B, TRMT10C,
SPAG7, GLT8D2, GLB1, MIR4766, DUSP16, ENSG00000254732, SYN3, TRMO, PIEZO1, PTCD1, UFC1, MARS1, ZNF280D, ENSG00000224786, RFC4, ELL, TMEM37, TMEM168, MYBPHL, RNF43, EMC1, GRK6, RAB4A-AS1, LGALS1, NOTCH1,
AC242426.3, LINC01586, MIR194-2HG, AP1S2, ELAVL1, GGA3, TTLL4, GPR17, SMAD3, EOGT, MEX3D, UFL1, NACC1, ST3GAL5, CRAT, PLS1, GUSBP1, LRPPRC, DEPDC5, HNRNPH1, LLGL1, LOC124904795, CLN5, MINDY2, HIPK1-AS1,
JMJD4, ETV1, SPRED1, CEP250, ENSG00000216621, FBXO42, CTSS, C19orf44, CPSF1, LEPROT, MERTK, ENSG00000231471, USP27X, RGS14, SLC25A13, PSMG3-AS1, POM121C, UBE2K, THOC7, EARS2, ZNF254, CENPI, TCF4, SLC25A32, LOC124903031,
ENSG00000264845, ATPAF2, RNU6-1216P, ENSG00000257818, LINC02983, VANGL2, ZYX, DHX35, ATF6-DT, CLIP1, ENSG00000248161, APOE, ENSG00000255568, MTRF1L, IARS1, IL5RA, GEMIN8, HSPE1-MOB4, RNU5E-1, ENSG00000281311, NIFK-AS1, ENSG00000277511, RASL10B, PTCD2, POLR1H,
ENSG00000270024, GIPR, FMNL3, LETMD1, EFCAB5, PPP1R8, LOC101927413, RYK, AL392172.1, ENSG00000238164, KBTBD6-DT, PTDSS2, LNPEP, SMPD4BP, LSM14A, MFSD11, ENSG00000223725, ANKRD28, MRPS5, PDIA6, AC012368.1, HTT, AC090527.3, KIAA1958, PSMC6,
DIP2B, AL033528.2, NFYC, TMEM41A, KRTCAP2, SLX9, POLR2G, AC026691.1, BZW2, ATG16L2, CGB2, CAMK2A, BET1L, YIPF1, AFG1L, DZIP3, MIR4435-2, CD8A, ACTR2, ABCD1, NAAA, RABGEF1, RAB36, RMDN1, PCDH12,
MCPH1, PLOD1, NEUROD4, PEX7, AL359878.1, SERHL2, ENSG00000236153, ENSG00000268133, KAZN, RPS20P28, ENSG00000229282, ZFPM1, MAP7-AS1, ZFHX2, DNAAF10, ELF4, C18orf54, BCL9L, MTMR14, C19orf73, CDCA3, PTMS, BIRC2, URB1, LOC124907890,
TSSK6, PSMA3-AS1, ENSG00000237054, ZNF688, ATP6V1E2, LINC00620, ENSG00000230021, CDK8, ATP5MC2, CLTC, MPLKIP, FAAP24, TRPC2, MIR4729, C6orf62, RN7SL832P, ENSG00000004866, RPL7AP83, ZCWPW1, AARS2, SCPEP1, CAV2, ENSG00000251151, AUNIP, TNS2,
DLX1, MICB, KBTBD8, TREX1, ABO, RASSF1, ENSG00000261304, TRAPPC10, NUP214, CCL24, LOC100996660, STT3A, PDP2, PGBD5, ATG5, TCOF1, PRPF3, GARS1, FOXH1, H1-4, BCAT2, EEF1A1P23, ENC1, AL392086.1, CLCN3,
GMIP, NUCB2, CXCL11, MTHFR, ASB7, TFRC, GSTCD, STUB1-DT, HAGH, ZBED11, PSMB9, SPECC1-DT, ENSG00000215237, BRD8, GLT8D1, GTF3C3, SMIM26, CIC, AC084125.1, RPL27A, ENSG00000269516, USP22, SMPD1, CATSPERG, IFT140,
AC026191.1, IMPACT, NDUFC2-KCTD14, NUDT5, ENSG00000277830, PINX1, GRSF1, ENSG00000237786, TRIM6-TRIM34, ING3, SLC22A15, LRP5L, AL136301.1, TRPC1, SBNO2, MIR4492, UBXN4, PCCA, AL358933.1, CKAP2L, KDM7A-DT, HSPA9, SCARNA2, ENSG00000281938, SLC2A9,
LITATS1, UHMK1, IFT46, RALGAPA2, ITSN1, GIGYF2, CNGA3, CCNL1, ZNF571, LINC00652, HCLS1, SSBP1, CFAP206, OPA1, GTF2H3, NUTF2, LINC01260, UBR5, Z82244.2, ENSG00000220871, ERVE-5, LOC124906209, ZNF202, ENSG00000254979, ENSG00000179038,
TIPARP, CTSA, RAB3IP, MITF, KNSTRN, NXPH3, LYPD5, EXTL3, ENSG00000272146, AF067845.5, WNT2B, LYPLAL1, SLC38A7, ENSG00000253394, DDX39A, DSCR4, ADCY3, LOC124903629, BICD1, ENSG00000277524, NFE2L1-DT, FAM149B1, MTPAP, VANGL1, RPL37A,
MIIP, ENSG00000239944, AL645608.1, AC003991.1, SGTB, ITGB1-DT, COCH, MED23, ZNF79, ENSG00000265257, METTL14, MINCR, ARFGEF1-DT, PACS2, FAM3C, GLG1, STAU2, SPEN, DENND2B, AL732292.2, NMD3, WASL-DT, POLE4, MITD1, AC074212.1,
HP1BP3, EIF2AK1, RDM1P5, NDUFA7, SUDS3, TMEM14C, WIPF2, ARHGDIA, HERC1, KIF15, AC025287.2, TSFM, PEDS1, ZNF778, DSCR8, PRKACA, BECN1, RPN2, TMA7, EFNA3, ASCC2, POU3F2, SLC12A4, MSANTD2, TAF1D,
EXO1, ENSG00000267422, MBD6, ZNF383, THOC3, AGPAT5, CAV1, FRG1, NDUFB5, LOC101927687, AL009181.1, CFAP95-DT, DFFA, FAM220A, SLC25A44, RPL26L1-AS1, AC006483.2, BDNF-AS, NEK8, MIDEAS, LRIF1, SERPINB1, GRIN1, CHSY1, APBA2,
FRAT1, TMEM175, NR1D2, SLC7A5, ZNF567, LCAT, CDK6, KLKP1, SH2D7, ZNF782, MIR3190, UBAC1, EIF6, ENSG00000212127, QSER1, CTTNBP2, CTNNA1-AS1, SEC61A2, DPP3, RTL8C, ENTPD4, ENSG00000267001, RNU5A-8P, LINC03015, CEP85,
GOT1, AC008655.2, GLIDR, ECD, MAGOH-DT, ZNF169, BUB3, IPMK, MTHFD2L, LUC7L3, FBXO6, AC118658.1, CNIH2, AC006116.9, NCAPD3, NFS1, PRPF4, APOBEC3B, SLC67A1, FHIP1B, GLRX2, AC024651.2, GRIK4, ZNF623, SUCLG2-DT,
RDH10-AS1, SMARCAL1, ENSG00000279590, KCTD2, CMTR1, ZNF35, TMEM200B, AL162591.2, AP001062.2, ENSG00000283635, ALG2, MEIS1, LIAS, FLNC-AS1, NSUN4, MST1, TRIP13, SRP72, B3GNT2, MADD, LNPK, RNF227, ENSG00000231856, CMC2, CDK11A,
CCAR2, ENSG00000279884, CLIP2, ZNF24, ZNF8-DT, TMT1A, PORCN, UNC45A, COPS8, PPP2R2A, H2BC21, ZNF689, RAB33B, CTSF, ENSG00000238287, ENSG00000254333, KIF6, ZNF841, PPP1CB, HTT-AS, ENSG00000271991, AC092944.1, GOT2, RAB6A, CREBBP,
GABARAPL1, MAST4, CENPA, RIPK1, SLC25A17, AC002310.2, OMA1, ENSG00000255145, RPF1, PSEN1, CDC42EP3, DMD, PPM1N, PHLDB1, ASAP3, RASSF3-AS1, LINC01898, TCF7, PRKCB, B4GALT5, ABHD8, TLCD3B, ENSG00000282278, FAM227B, VDAC1,
SAAL1, IPO9, FERMT3, DDX5, CSNK2A1, TMBIM6, AC093484.2, RPL37, GLIPR1, SDCCAG8, SEL1L, DSG2, VCPKMT, FOXK1, NKAPD1, ZNF230, NPR3, ZNF696, ARPC5, DYNLRB1, ENSG00000278862, CNOT9, CRELD2, CEP126, KCNQ4,
SCRT1, AL357033.3, DCK, PON3, TRAPPC4, PLEKHA8, R3HDM2, AC068205.2, DSTN, SAYSD1, TNXB, RCAN1, LOC124905173, TPRKB, PIGT, COX14, ABHD14A-ACY1, CYP2E1, MISO1, AC123595.2, FPGS, SNORA50C, ARHGEF6, NUDT19, ASPH,
SLC25A19, FHAD1, SLC35F6, CECR2, COMMD5, ENSG00000169093, ENSG00000245768, LINC01635, AC114956.3, TERF1, SERHL, EFHC1, ESYT1, C12orf76, CCNJL, SCMH1-DT, BRD1, ENSG00000148362, KLF10, USP9X, ENSG00000269139, CKS2, AC107294.1, AC129492.2, CEP104,
BCL2, IGLV3-19, POU3F1, NFKB2, TRIM59-IFT80, ERBIN, CTR9, HM13, ENSG00000260018, SLC26A11, EFNA4, DACT3, LDHB, EPB41L1, PCSK6, GRINA, WDR47, NUDCD2, SNORA74B, KCNQ1OT1, ENSG00000257488, INSIG2, TRIM15, MANBAL, EEIG2,
ATF6, RNA5SP324, AC100778.3, AC087289.2, BRWD3, RETREG2, ADCY7, NTMT1, CCDC83, ZNF761, TRIM39, WASF2, EXOG, DBT, USP31, KHSRP, LRR1, CD27-AS1, DGLUCY, CC2D1B, TOM1L2, MGAT5, TAF9, KCNAB1, ZNF223,
ZNF341-AS1, NRF1, ENSG00000283142, MTPN, OARD1, LOC101927143, USP34-DT, NR4A3, RAB3IL1, RPS12, ZBED8L, GRK4, PCSK4, PMFBP1, ENSG00000279579, TP53BP2, PREP, SLC35E2B, ENSG00000224418, GINS1, MB, ZNF621, ZNF426, RSAD1, ENSG00000261431,
POLM, NONO, GATD1-DT, GRAMD1A, NOP9, POLR1G, HGSNAT, ENSG00000257839, BCL6, UQCRC1, CAMKMT, GNB1, CEBPD, TRAF3, PIN1-DT, POLR1A, SNRPC, RELB, GALNS, VKORC1L1, ABHD18, FAM21EP, MTCP1, CCS, AC023347.1,
RRS1, ANKRD55, SMIM2-AS1, AFF4, RAB21, FBXL19, CDK7, YKT6, PIWIL4, MIGA1, C10orf95-AS1, SCYL2, ENSG00000267110, PER2, GUSB, CNGA4, EOLA2-DT, EDC4, ANKRD31, TRUB2, ENSG00000231643, CASTOR2, ERO1A, NECAB2, DEDD2,
KARS1, HMGN2, AL023803.3, EDARADD, LOC100131496, ENSG00000279140, GYPB, CTU2, LGALS2, IKBKB-DT, KANSL2, ABTB2, TENT5B, PARAIL, TMEM138, NDUFS4, ERLIN2, EIF3G, MICAL2, DNLZ, ENSG00000271361, MAP3K2, PPARD, SFT2D3, EPOR,
NEK9, IMMT, NHSL3, UNC13D, GARNL3, NSMCE1-DT, ENSG00000253981, ENSG00000283485, AL158207.2, AMN1, RPS2, FAM199X, NIFKP7, MIR4252, DCUN1D5, RPL39L, DTWD1, NEMF, HMBOX1, PPP5C, SH3TC1, VPS26B, CYB5R3, GFRA3, MRPL40,
CD2BP2, BCL7A, SHQ1, TBC1D10B, AARS1, DUSP7, CLK4, AGGF1, MUL1, PPP4R3B-DT, TMEM230, DCAF1, GCKR, RSU1, NUDT6, KMT2E, ENSG00000236056, AC005828.4, SNX1, RTF2, LINC02733, ERCC4, SEPTIN5, IQGAP3, HCG18,
ALKBH1, RNU5B-1, USP40, USP34, C16orf95-DT, ZNF205, THBS4, TNKS2-DT, ENSG00000276805, AC002456.1, BLOC1S5-TXNDC5, GP1BB, SNRNP35, ENSG00000229386, NBAS, SRGAP2, CFAP418-AS1, U2SURP-AS1, HJV, MSI2, LIFR-AS1, RGS5, MPND, AL592295.4, RILP,
NF1, RNF145, GNS, PAPOLG, RNF139-DT, NELFA, ENSG00000249406, IKZF1, MARK2, HEMK2, ZBTB41, USP11, ENSG00000236514, RABGAP1L, UQCR10, ENSG00000229647, PRR5, CPEB1, RAD51B, DNAJC25-GNG10, KPTN, ENSG00000259899, SIRT1, NECTIN1, CTBP1,
WIPF3, GOLGA3, SUGT1P4-STRA6LP-CCDC180, HSPA4L, ATP6V0A1, CNTN2, GRM7, SRRM2, CCT3, MT-TS2, MORF4L1, TMEM234, CAP1P2, RAPGEFL1, VWA5A, FOLR1, SLAMF7, TAF10, ANKMY1, G2E3-AS1, RN7SKP92, LOC105372295, LYPLA2, FAM228B, ZNF691,
TRADD, NUS1, SEC61A1, EP300-AS1, ENSG00000257303, NDUFS7, PPP1R3B, ATRN, ENSG00000259054, ALKBH3, ZFR, VPS50, USP35, ENSG00000272617, PHF3, ENSG00000253819, MECOM, MKLN1, EIF4A1, CAGE1, ENSG00000283143, AL590714.1, KIFBP, DAAM1, ENSG00000257327
